Organism: Homo sapiens
Source: ChEA3 tissue library, osteoblast
Content: genes co-expressed with the factor in samples of this tissue

Co-expressed genes (300):
IGFBPL1, TCERG1, TICRR, DONSON, MB, KIF23, CENPF, PLK4, NGFR, TNFRSF13C, BPIFA1, BECN2, PRR35, MKI67, GABRA3, NCAPGP2, MYL2, XAGE1A, SGCA, FLT4, LHX6, C6orf15, ASPM, MYL11, KCNH2,
AVPR2, ADGRA1, SAGE1, MYMK, RP1-302G2.5, MEPE, GATA5, POU4F1, AC006022.4, AF238380.8, FAM166AP1, FGF4, FIGLA, IL6RP1, MS4A13, OR7E83P, RP11-230C9.1, RP5-1100H13.3, RP5-831C21.1, SPIC, TRIM49D1, YY1P1, RP11-320N7.1, MYF5, OR10R3P,
MYH7, SOX8, ASB5, PAX7, ACTC1, MYOD1, RP6-24A23.6, SBK2, SHD, TNNI1, AC006548.26, AC073464.11, AP000362.1, CASP1P1, CH17-60O17.1, CH17-60O17.4, CTD-2272G21.1, CTD-2526L21.2, CTD-2587H24.4, CTD-2651B20.2, CYP4F32P, DUX4L10, DUX4L11, DUX4L14, DUX4L15,
ENSAP3, FAM8A3P, FGFR1OP2P1, GKN3P, HBZ, HMGB1P29, IGHV3-79, IGLV3-29, IGLV7-46, KRTAP8-2P, MGAT2P1, MRPL50P1, MTCO2P4, MYCLP2, NCOR1P3, OR8S21P, PPP1R2P5, RP11-1149M3.2, RP11-130N24.2, RP11-16F15.4, RP11-179A10.3, RP11-197B12.1, RP11-294C11.11, RP11-300I6.5, RP11-366M4.14,
RP11-432M8.19, RP11-544M22.3, RP11-636N17.1, RP11-983G14.2, RP4-607J2.1, RPP40P2, SSR1P2, TRBV12-2, TRIM43CP, UGT1A5, USP17L12, USP17L21, VDAC1P12, VN1R91P, MAGEB2, UNCX, GAGE12C, GAGE12D, IGHV3-42, LA16C-349E11.1, PPP1R26P3, RP1-66C13.4, RP11-294C11.3, RP11-408E5.4, RPL7P3,
TRIM51BP, VGLL2, CDH15, TAC3, CHRND, HOXB8, IRS4, FNDC5, NOP56P2, MSTN, KCNQ2, MGAT5B, GPR179, WT1, HNRNPA2B1, F13A1, SMYD1, ANLN, HOXB6, MYL1, TOP2A, NPY5R, DUSP13B, CT45A10, NSD2,
RAPSN, NCAPG2, ALPK3, NKX2-4, MYO18B, NES, LRRC17, DUSP9, MYBPC1, LBX1, MYOG, ELAVL2, CAV3, L1CAM, LMNB1, OR2W3, HOXB5, PAGE2, NKX2-1, HOXB9, CHRNA1, ARPP21, EZH2, ARHGAP33, ACTB,
CASS4, RP11-551L14.8, PRAME, PRRT4, KLK8, UTF1, CAMKV, NNAT, BEND4, DUX4L13, GH2, IGHVII-65-1, MMP9, SOX21, MNX1, GZMB, CKM, FITM1, NUCKS1, SASS6, NRAP, POLE, ARHGAP19, EPHA7, UTS2R,
HOXB3, CIR1P2, WNT3A, SP9, PRPH, CBX5, MSH5-SAPCD1, HS3ST5, CIT, TNNT2, FOXD3, ELMOD1, IQGAP3, DDX12P, MAGEA2, KIF11, ACTA1, MAGEB6, CRPP1, RP11-641A6.8, GATM, MPO, NUP210P1, RP11-169D4.4, RPL23AP28,
C21orf58, LYPD6, KLHL41, CDX2, GABRQ, KLHL40, KNL1, MAGEA1, KIF14, MAGEA4, RP1-85D24.1, NDC1, KIF20B, HOOK1, TNNC1, CBX1, FGFR4, RASGRF1, SFRP5, PRF1, RBFOX1, COX6A2, XIRP2, GPC2, MEIOB,
GATA4, TP73, MYF6, ATAD5, ILF3, TRIM58, HMX1, FAM163B, GALNT13, TCF15, FXYD6-FXYD2, RP11-775A1.2, MYCL, SPAG5, CHRNA4, AMH, RP11-723C11.2, TMPO, GEN1, FXYD6, PITX3, MYBPH, HNRNPD, ARL6IP1, MYO3A,
BUB1B, ZGRF1, VASH2, FRMPD1, KIF18B, TRIM55, CHRNB1, CHTF18, PAGE5, CBFA2T3, NEDD1, PABIR2, OLIG2, BMP7, CEP152, CKAP2, JPH1, RP11-22B23.2, FOLR1, OR4F4, TNNT3, ESPL1, MAPK15, GNG13, QRFPR

Transcription factor: MYBL1 (MYB proto-oncogene like 1)
